Organism: Mus musculus
Source: Enrichr library KOMP2 Mouse Phenotypes 2022
Set type: genes associated with a phenotype
Resource: https://www.mousephenotype.org/

Genes (20):
Abcg8, Abitram, Anpep, Ap4e1, Asb7, Avpi1, Babam1, Baiap2l2, Bms1, Calb1, Cdc26, Cry1, Csnk1g2, Eftud2, Fzd8, Hectd3, Izumo2, Klhl29, Pard3b, Prdm4

Gene list: Increased Cardiac Muscle Contractility (MP:0005599)
